microRNA set: USP6
Species: Homo sapiens
Database: miEAA, NPInter mature

microRNAs (23):
- hsa-miR-101-3p
- hsa-miR-1257
- hsa-miR-125a-3p
- hsa-miR-139-3p
- hsa-miR-144-3p
- hsa-miR-148a-3p
- hsa-miR-148b-3p
- hsa-miR-152-3p
- hsa-miR-18a-3p
- hsa-miR-18b-3p
- hsa-miR-2053
- hsa-miR-302c-3p
- hsa-miR-32-3p
- hsa-miR-33a-3p
- hsa-miR-33b-3p
- hsa-miR-449c-3p
- hsa-miR-493-3p
- hsa-miR-505-3p
- hsa-miR-552-3p
- hsa-miR-572
- hsa-miR-624-3p
- hsa-miR-633
- hsa-miR-718
